Organism: Homo sapiens
Source: ChEA3 tissue library, ovary
Content: genes co-expressed with the factor in samples of this tissue

Co-expressed genes (300):
ZNF808, ZNF611, ZNF480, ZNF415, PDCD6IPP1, ZNF528, KRTAP5-7, PTMAP3, ZNF701, ZNF600, SUDS3, ZNF28, ZNF136, BBS1, ZNF33A, ARID4B, CHD9, RP11-673D15.8, ZNF845, ZNF33B, AC012501.3, SRL, RPL7P21, RP11-92K2.2, GUSBP5,
ZDHHC17, ZNF529, ZNF525, ZNF160, SHPRH, ZNF559-ZNF177, PHKA1P1, RP11-297L17.6, BEND7, TSNAXIP1, SLC6A4, GTF2IRD2B, RPL23AP21, CTD-2245F17.3, RAP1AP, ZNF468, HSPA8P9, FTH1P10, ZNF304, CFAP53, RP4-635A23.4, KCTD9P4, DR1, IQCB1, STAG1,
SAMD9, PMS2P9, ZNF137P, TRIP11, ALG1L8P, TPM3P9, CYP20A1, ZYG11B, ZNF354C, ZNF616, ZNF721, CARS1P2, CTC-543D15.1, RP11-90H3.2, IFI16, LRRC37A15P, KLHL28, THUMPD1, USP9X, PLA2G4E, ZNF181, PPP4R3B, SNX18P2, ANXA2P1, SUCLG2P2,
PHB1P8, LUC7L2, ZNF880, TXK, RP3-341D10.1, IFT54, RHBDD1, ZNF813, CTA-440B3.1, RP11-1070B7.3, RP11-745H7.1, CCDC186, ZNF197, ZNF606, ZNF37A, UBE2CP1, RP5-1047A19.6, HAS2, CFAP144, RASA2, NR1D2, ZNF343, BCLAF3, RP11-146N23.1, RUFY2,
HTRA4, KRT8P29, ATP5F1AP10, WASF3, ATAD2B, VIRMA, SYF2P2, RP11-2J18.1, ZNF610, VN1R108P, ZNF782, KIR2DS5, CRNKL1, RP11-334A14.2, TCEAL2, ZBED11, RAD17P1, ZNF487, RPL21P43, ANKHD1, PRDX3P4, RP11-1360M22.10, VCPIP1, SYNJ2BP, OR5J1P,
RPS4XP10, AC092646.2, HPS4, RP11-14J7.7, KIAA0825, RARS2, FKBP4P1, RP11-478L17.1, CTSL3P, RP11-325M4.2, RANP7, RP11-552O4.2, CTD-2014N11.1, CAP1P2, UCMA, MYMK, ZNF473, ZNF594, NIPBL, PHF3, ZNF471, OR7E105P, RP11-363H12.1, CASP8AP2, FFAR1,
KRT16P4, BAZ2B, ZNF790, AP000925.2, CAPN7, HERC6, SIRT1, KDM3A, TREML1, SLX9P1, ARSFP1, KRT8P50, RP1-281H8.3, RPS3AP24, SRP68P2, AC115115.4, ENPP7P6, ZFX, OR7A19P, TRIM38, ZNF573, FNIP1, MACF1, PHC3, PTGES3P4,
DSTYK, AC027612.1, OTUD4P1, AC013470.8, OR56A4, VPS8, N4BP2, RPL7P41, RP11-724O16.1, ZNF649, ZNF736, LRIG2, ZNF300P1, UBE2NP1, ZNF626, PAN3, HSPA8P18, DOP1A, PATJ, UBE2L2, TSPAN2, GOLPH3L, TC2N, TRIM13, ZNF577,
RP11-84O12.2, KLHL11, TPT1P13, RP11-568G11.4, ATP5F1AP7, NPAT, VNN3P, USP17L27, USP17L28, USP17L29, USP17L30, AC004945.1, XKR9, SETSIP, CTD-2146O16.1, ZNF678, CEP162, RPS4XP13, ZNF140, SYK, ZNF564, MR1, RO60, LAPTM4BP1, OFD1,
AC096579.13, SAP30L, REV3L, RP11-451O13.1, ZFP14, WWP1P1, MYBPC2, USP17L5, SPDYE21, KLHDC10, LMBRD1, ARHGEF35, NUDT10, BICRAL, AP1B1P1, ZNF141, SWT1, ZNF491, ZNF415P1, PEX13, CDKAL1, INIP, VPS13B, AC013286.1, RP11-22B10.3,
RP11-154P18.2, RNPC3, RP11-411B10.8, ZNF252P, GAPDHP21, KLRG1, GPBP1L1, CIRSR, ZNF799, ZNF98, NPM1P27, SLC66A1LP, TBC1D19, ZNF518B, ZNF765, BPHL, USP41P, RPS24P6, TOGARAM1, IGLV2-34, FAM161B, XRN1, ZNF268, PSAT1P1, VWC2L,
RP11-832N8.1, KLKP1, NTMT2, PCDHGA12, RP11-346J10.3, USP17L12, ANKRD18EP, OR7E94P, GPATCH2L, CYP4F62P, FAM135A, RP11-489M13.1, ARMH4, OSTN, LYPLA2P3, DND1, CCT6P4, OR13E1P, ZNF680, IFT172, TTC1, ZNF630, RP4-562J12.1, ATG2B, PAIP2B

Transcription factor: ZNF836 (zinc finger protein 836)
